xenobiotic export from cell
Escherichia coli K-12, Gene Ontology annotations

The directed movement of a xenobiotic from a cell, into the extracellular region. A xenobiotic is a compound foreign to the organism exposed to it. It may be synthesized by another organism (like ampicilin) or it can be a synthetic chemical.

Identifier: GO:0046618
Parent terms: is a xenobiotic transport; is a transmembrane transport; is a export from cell
Child terms with annotated genes: xenobiotic detoxification by transmembrane export across the plasma membrane (24)
Aspect: biological process
Evidence codes: IC inferred by curator

Genes annotated directly (2):
- mdlA (ABC transporter family protein MdlA): acts upstream of or within, IC PMID:26546518
- mdlB (ABC transporter family protein MdlB): acts upstream of or within, IC PMID:26546518

Further genes annotated to more specific terms (24):
acrZ, bcr, emrA, emrB, emrD, emrE, emrK, emrY, gdx, macA, macB, mdfA, mdtG, mdtI, mdtJ, mdtK, mdtL, mdtM, mdtN, punC, tolC, ybhF, ybhR, ybhS
